Gene list: GOMF_ENZYME_INHIBITOR_ACTIVITY
Species: Homo sapiens
Database: MSigDB 2026.2.Hs, GO molecular function
Description: enzyme inhibitor activity
Exact source: GO:0004857

Members (453):
A2M, A2ML1, ABCE1, ACD, ADGRV1, AGT, AHSG, AKT1, AKT1S1, AMBP, ANGPTL3, ANGPTL4, ANKLE2, ANKRD42, ANOS1, ANP32E, ANXA1, ANXA2, ANXA2P2, ANXA3, ANXA4, ANXA5, ANXA8, APBA3, APLP2,
APOA2, APOC1, APOC2, APOC3, APP, ARHGAP5-AS1, ARPP19, ARRB1, ATAD3A, ATP2B4, ATP5IF1, BAG5, BIN1, BIRC6, BIRC7, BIRC8, BOD1, BRAT1, BSN, BST2, C1QBP, C3, C3P1, C4A, C4B,
C5, CABIN1, CABP1, CAMK2N1, CAMK2N2, CAPN2, CARD16, CASP3, CAST, CAV1, CCAR2, CD109, CD83, CDC42SE1, CDKN1A, CDKN1B, CDKN1C, CDKN2A, CDKN2B, CDKN2C, CDKN2D, CEP43, CIB1, CIP2A, CIT,
CLSTN3, COL28A1, COL4A3, COL6A3, COL7A1, COXFA4L2, CP, CPAMD8, CPEB2, CRB2, CRIM1, CRY2, CSN2, CST1, CST11, CST2, CST3, CST4, CST5, CST6, CST7, CST8, CST9L, CST9LP1, CSTA,
CSTB, CSTL1, CTNND1, DDAH1, DDX21, DEPTOR, DFFA, DGKI, DNAJC3, DTX3L, DUS2, DUSP19, DUSP22, DUSP3, DYNLL1, ECSIT, EGLN1, ENSA, EPPIN, ETFRF1, EZHIP, FAF2, FBXO43, FBXO5, FETUB,
FLCN, FRY, FURIN, GAPDH, GBP2, GBP5, GCHFR, GCKR, GLMN, GMFB, GMFG, GMPPA, GNAI1, GNAZ, GPC3, GPRC5B, GPS1, GPS2, GRM7, GSKIP, GSTP1, HDAC6, HEXIM1, HEXIM2, HMSD,
HRG, HSP90B1, HSPA5, HSPB1, HSPBP1, HTRA2, HYAL2, IBTK, IFIT1, INCA1, INKA1, INKA2, IPO5, IQGAP1, IQGAP2, ITIH1, ITIH2, ITIH3, ITIH4, ITIH5, ITIH6, ITPRIP, KAT2B, KDM5A, KNG1,
LCN1, LGALS3, LILRB4, LIMK1, LMTK2, LPA, LRP6, LRRK2, LTF, LXN, MACROH2A1, MANSC4, MAPK7, MAPK8IP1, MAPT, MBIP, MCRS1, MGAT5, MIMS1, MLDHR, MRLN, MYOZ1, NAIP, NCK1, NELFA,
NELFB, NELFCD, NELFE, NGF, NHERF4, NLRP7, NOLC1, NOTCH1, NPM1, OAZ1, OAZ2, OAZ3, OPRPN, OTUB1, OVOS1P, PABIR1, PABIR2, PABIR3, PAK1IP1, PAPLN, PARK7, PARP9, PARVA, PCSK1N, PCSK5,
PDC, PDE6D, PDE6G, PDE6H, PHPT1, PI3, PIF1, PINLYP, PINX1, PJA2, PKIA, PKIB, PKIG, PLA2R1, PLN, POT1, PPEF2, PPIF, PPME1, PPP1R10, PPP1R11, PPP1R12A, PPP1R12B, PPP1R12C, PPP1R14A,
PPP1R14B, PPP1R14C, PPP1R14D, PPP1R15A, PPP1R16A, PPP1R16B, PPP1R17, PPP1R1A, PPP1R1B, PPP1R1C, PPP1R2, PPP1R26, PPP1R2B, PPP1R2C, PPP1R2P1, PPP1R8, PPP1R9B, PPP2R5A, PPP4R4, PPP5C, PREX1, PREX2, PRKAG2, PRKAR1A, PRKAR1B,
PRKAR2A, PRKAR2B, PRKCH, PRKRIP1, PRNP, PRPSAP1, PRPSAP2, PRR3, PSMF1, PTN, PTP4A2, PTPRB, PTPRC, PTTG1, PTTG2, PTTG3P, PYDC1, PZP, QARS1, RAB13, RACK1, RARRES1, RASIP1, RCAN1, RD3,
RECK, RENBP, RGS2, RHOH, RNH1, RPL11, RPL23, RPL37, RPL5, RPS15, RPS20, RPS7, RPTOR, RTKN, SAG, SCG5, SERPINA1, SERPINA10, SERPINA11, SERPINA12, SERPINA2, SERPINA3, SERPINA4, SERPINA5, SERPINA6,
SERPINA7, SERPINA9, SERPINB1, SERPINB10, SERPINB11, SERPINB12, SERPINB13, SERPINB2, SERPINB3, SERPINB4, SERPINB5, SERPINB6, SERPINB7, SERPINB8, SERPINB9, SERPINC1, SERPIND1, SERPINE1, SERPINE2, SERPINE3, SERPINF1, SERPINF2, SERPING1, SERPINH1, SERPINI1,
SERPINI2, SET, SFN, SH3BP5, SIMC1, SIRPA, SIRT1, SKI, SLIT2, SLN, SLPI, SMCR8, SMR3A, SMR3B, SNCA, SNCB, SOCS1, SOCS3, SORL1, SPINK1, SPINK14, SPINK2, SPINK4, SPINK5, SPINK6,
SPINK7, SPINK9, SPINT1, SPINT2, SPINT3, SPINT4, SPOCK1, SPOCK2, SPOCK3, SPP2, SPRED1, SPRED2, SPRY1, SPRY2, SPRY3, SPRY4, SSPOP, STYX, STYXL1, SUMF2, SUPT4H1, SUPT5H, TAOK3, TEN1, TESC,
TESK1, TFPI, TFPI2, THBS1, TIMP1, TIMP2, TIMP3, TIMP4, TIPRL, TMBIM6, TMX1, TNK2, TNKS, TPRN, TRIB1, TRIB3, TRIR, TXNIP, UBE3D, UCHL5, UCN, UGT1A1, UGT1A10, UGT1A3, UGT1A4,
UGT1A5, UGT1A6, UGT1A7, UGT1A8, UGT1A9, UMODL1, URI1, USP14, UVSSA, WDTC1, WFDC1, WFDC10A, WFDC10B, WFDC11, WFDC12, WFDC13, WFDC2, WFDC3, WFDC5, WFDC6, WFDC8, WFDC9, WFIKKN1, WFIKKN2, XIAP,
YWHAB, YWHAE, YWHAG
